Organism: Homo sapiens
Source: miEAA, GO Annotations indirect mature

microRNAs (3):
- hsa-miR-346
- hsa-miR-192-5p
- hsa-let-7a-3p

microRNA set: histone H3-K4 monomethylation (GO:0097692)
